Disease: spondylometaphyseal dysplasia Algerian type
Species: Rattus norvegicus
Database: Alliance of Genome Resources disease annotations
Description: A spondylometaphyseal dysplasia characterized by a short trunk and severe genu valgum and that has material basis in heterozygous mutation in the COL2A1 gene on chromosome 12q13.
Identifier: DOID:0112296
Synonyms: SMDALG; spondylometaphyseal dysplasia, Schmidt type; spondylometaphyseal dysplasia with severe genu valgum
Parent terms: is a spondylometaphyseal dysplasia
Evidence codes: IEA electronic annotation

Associated genes (1):
- Col2a1 (collagen type II alpha 1 chain): implicated via orthology, IEA based on COL2A1 (Hsa)
